# HDS-029

Organism: Homo sapiens
Source: Probes & Drugs

Targets (6):
- EGFR (epidermal growth factor receptor): inhibitor; biochemical pActivity 9.52; cellular pActivity 8.6
- ERBB2 (erb-b2 receptor tyrosine kinase 2): inhibitor; biochemical pActivity 8.96; cellular pActivity 7.62
- ERBB4 (erb-b2 receptor tyrosine kinase 4): inhibitor; biochemical pActivity 9.3
- FBXO3 (F-box protein 3): biochemical pActivity 5.2
- KMT2A (lysine methyltransferase 2A): biochemical pActivity 4.7
- MEN1 (menin 1): biochemical pActivity 4.7
